# detection of chemical stimulus involved in sensory perception of bitter taste (GO:0001580)

Organism: Mus musculus
Source: miEAA, GO Annotations indirect mature

microRNAs (11):
mmu-miR-471-3p, mmu-miR-1903, mmu-miR-1953, mmu-miR-712-5p, mmu-miR-3059-5p, mmu-miR-1958, mmu-miR-466f-3p, mmu-miR-3102-3p, mmu-miR-467f, mmu-miR-542-3p, mmu-miR-207
